Relations of Homo sapiens BEND7 in MSigDB transcription factor motif sets, through Pathway Commons

BEND7 has its expression controlled by LEF1; NFE2L2.